# protein-cysteine S-palmitoyltransferase activity

Organism: Saccharomyces cerevisiae S288C
Source: Gene Ontology annotations
Aspect: molecular function
Evidence codes: EXP inferred from experiment; IBA biological aspect of ancestor; IDA direct assay; IEA electronic annotation; ISS sequence or structural similarity

Catalysis of the transfer of a palmitoyl (systematic name, hexadecanoyl) group to a sulfur atom on the cysteine of a protein molecule, in the reaction hexadecanoyl-CoA + L-cysteinyl-[protein] = CoA + S-hexadecanoyl-L-cysteinyl-[protein].

Genes annotated directly (7):
- AKR1 (palmitoyltransferase AKR1): enables, IEA
- AKR2 (putative palmitoyltransferase AKR2): enables, IEA
- ERF2 (palmitoyltransferase ERF2): enables, IEA; ISS; IBA
- PFA3 (palmitoyltransferase PFA3): enables, EXP PMID:16186255; IEA; IBA
- PFA4 (palmitoyltransferase PFA4): enables, IEA; IBA
- PFA5 (palmitoyltransferase PFA5): enables, IEA; IBA
- SWF1 (palmitoyltransferase SWF1): enables, IEA; IBA

Complexes and other annotated entities (1):
- Palmitoyltransferase ERF2-SHR5 complex: enables, IDA PMID:20851885

Identifier: GO:0019706
Parent terms: is a palmitoyltransferase activity; is a protein-cysteine S-acyltransferase activity
